(R)-2-hydroxyglutarate (NAD+) dehydrogenase activity
Macaca mulatta, Gene Ontology annotations

Catalysis of the reaction: (R)-2-hydroxyglutarate + NAD+ = 2-oxoglutarate + NADH + H+.

Identifier: GO:0120568
Parent terms: is a oxidoreductase activity, acting on the CH-OH group of donors, NAD or NADP as acceptor; is a (R)-2-hydroxyglutarate dehydrogenase activity
Aspect: molecular function
Evidence codes: IEA electronic annotation

Genes annotated directly (1):
- PHGDH (phosphoglycerate dehydrogenase): enables, IEA
